voltage-gated cation channel activity (GO:0022843)
Caenorhabditis elegans, WormEnrichr library Coexpression Predicted GO Molecular Function 2018

Set type: genes predicted for the term from their co-expression with genes already linked to it

Genes (200):
unc-13, gpa-3, unc-49, unc-18, npr-3, cal-4, exc-7, kvs-1, mod-1, aat-5, cdkl-1, trp-1, flp-1, pde-6, cka-2, cpna-4, cha-1, unc-58, scd-2, tyra-3, ubc-17, hif-1, shl-1, dyn-1, dop-5,
mec-1, lgc-50, gbb-2, glc-3, tbc-18, tag-180, kcnl-3, cfi-1, twk-43, abts-3, dlk-1, pde-1, F10E7.9, snt-3, unc-36, ncx-4, camt-1, tig-2, ser-4, pdfr-1, glr-3, M03C11.1, egl-2, dop-6, tmc-1,
cdk-14, lgc-56, lgc-46, snt-4, ubc-21, mgl-2, glr-1, kcnl-2, kcnl-1, dgk-1, clip-1, twnk-1, gar-2, gpa-7, lgc-57, unc-77, unc-80, kin-29, rab-3, jnk-1, cest-19, rab-37, slo-1, inx-1, trk-1,
kin-2, unc-73, lgc-38, klp-4, unc-8, unc-14, daf-38, dop-1, tbc-8, irk-1, cho-1, kcc-2, aex-3, unc-47, snt-1, cca-1, odr-3, unc-31, egl-23, egl-47, nac-3, che-7, gbb-1, klu-2, deg-3,
trp-2, egl-21, lron-14, ckk-1, eat-4, gpcp-1, unc-7, sad-1, ser-7, tpa-1, ccb-1, flp-18, unc-43, lgc-55, shw-1, lgc-41, ptp-3, gnrr-4, unc-2, npr-28, ser-2, mef-2, H10E21.5, npr-27, mec-2,
kvs-3, unc-103, slo-2, marc-5, ida-1, sbt-1, plc-1, saeg-1, unc-104, tom-1, sulp-1, acr-2, ckr-2, ptl-1, avr-14, klu-1, lin-14, sem-4, gpa-2, twk-29, unc-10, daf-37, shk-1, flp-7, arrd-17,
cmk-1, npr-16, snt-5, pde-4, mec-7, mapk-15, twk-7, aex-6, twk-17, dop-3, amt-3, lgc-30, egl-36, F21D12.3, cat-1, nmr-1, npr-18, B0198.3, sta-1, dop-2, lgc-58, gar-1, lgc-39, unc-53, unc-9,
tbc-16, kcnl-4, egl-19, cpna-5, mec-4, mgl-3, pef-1, glr-5, lgc-4, tba-5, unc-25, cccp-1, pitp-1, acr-19, snt-7, daf-7, exp-2, seb-3, syd-1, zfh-2, acr-12, tax-6, gar-3, kvs-2, flp-9
